Organism: Homo sapiens
Source: Harmonizome dataset GWAS Catalog SNP-Phenotype Associations
Set type: phenotype
Association: gene-phenotype associations by manual GWAS curation
Measurement: genetic association by data aggregation from genome-wide association and other genetic association studies

Genes (25):
UNC13A, SUSD2, LOC102724192, KIFAP3, TIAM1, DPP6, KIAA0513, STK36, LAMA3, C4orf36, B4GALT6, C9orf72, ITPR2, SELL, ATXN1, ZFP64, SUSD1, CNTN4, CPNE4, OR52K3P, LOC101927212, MORN2, NT5C1A, SLC39A11, FHDC1

Gene set: Amyotrophic lateral sclerosis
A motor neuron disease that is characterized by muscle spasticity, rapidly progressive weakness due to muscle atrophy, difficulty in speaking, swallowing, and breathing. (Human Disease Ontology, DOID_332)
Link: https://www.ebi.ac.uk/gwas/search?query=Amyotrophic lateral sclerosis
